# enzyme linked receptor protein signaling pathway (GO:0007167)

Organism: Caenorhabditis elegans
Source: WormEnrichr library GO Biological Process AutoRIF
Set type: genes linked to the term through PubMed papers that mention both

Genes (55):
hsf-1 efn-4 lin-15B hif-1 unc-68 gcy-7 igdb-2 ajm-1 sli-1 jamp-1 lin-12 unc-29 set-4 gcy-5 daf-12 cha-1 gcy-4 ins-1 unc-4 gcy-1 daf-2 F46C5.9 let-23 nhx-2 eel-1
lin-45 unc-25 hsp-70 sem-5 daf-16 ogt-1 dnj-17 gcy-14 lig-4 lin-3 gcy-19 atfs-1 oga-1 F44E2.3 gar-2 lin-15A B0280.11 ndk-1 age-1 unc-101 pept-1 sir-2.1 K07C5.2 gcy-6 fshr-1
let-60 dpy-21 gar-3 acr-2 gcy-22
